# AT5G26630

Organism: Arabidopsis thaliana
Source: AGRIS AtRegNet

Confirmed direct targets, activated (1):
CESA4
